Organism: Caenorhabditis elegans
Source: Alliance of Genome Resources disease annotations
Evidence codes: IEA electronic annotation

Associated genes (1):
- pitp-1 (DDHD domain-containing protein): implicated via orthology, IEA based on PITPNM3 (Hsa)

Disease: cone-rod dystrophy 5
A cone-rod dystrophy that has material basis in mutation in the PITPNM3 gene in chromosome region 17p13.2-p13.1.
Identifier: DOID:0111010
Synonyms: CORD5; PITPNM3-related condition
Parent terms: is a cone-rod dystrophy
